Gene set: zymogen granule membrane
Species: Homo sapiens
Database: Harmonizome dataset COMPARTMENTS Text-mining Protein Localization Evidence Scores
Description: The lipid bilayer surrounding a zymogen granule. (Gene Ontology, GO_0042589)
Set type: cellular component
Association: protein-cellular component associations from automated text-mining of biomedical literature
Measurement: association by text-mining

Genes (63):
- GP2 (glycoprotein 2)
- SYCN (syncollin)
- RAB3D (RAB3D, member RAS oncogene family)
- TBC1D10B (TBC1 domain family member 10B)
- UMOD (uromodulin)
- CCK (cholecystokinin)
- PNLIP (pancreatic lipase)
- ZG16B (zymogen granule protein 16B)
- DPEP3 (dipeptidase 3)
- DPEP2 (dipeptidase 2)
- ENTPD1 (ectonucleoside triphosphate diphosphohydrolase 1)
- TBC1D10A (TBC1 domain family member 10A)
- ANXA4 (annexin A4)
- RAB3A (RAB3A, member RAS oncogene family)
- TALDO1 (transaldolase 1)
- KCNK6 (potassium two pore domain channel subfamily K member 6)
- VAMP1 (vesicle associated membrane protein 1)
- ENTPD8 (ectonucleoside triphosphate diphosphohydrolase 8)
- REG1A (regenerating family member 1 alpha)
- RAP2B (RAP2B, member of RAS oncogene family)
- SAR1A (secretion associated Ras related GTPase 1A)
- ARF3 (ARF GTPase 3)
- CEL (carboxyl ester lipase)
- RAB1B (RAB1B, member RAS oncogene family)
- SYPL1 (synaptophysin like 1)
- TMED10 (transmembrane p24 trafficking protein 10)
- ENTPD3 (ectonucleoside triphosphate diphosphohydrolase 3)
- RAB27B (RAB27B, member RAS oncogene family)
- STX2 (syntaxin 2)
- REG3A (regenerating family member 3 alpha)
- CPD (carboxypeptidase D)
- PDE1A (phosphodiesterase 1A)
- DPEP1 (dipeptidase 1)
- KCNQ1 (potassium voltage-gated channel subfamily Q member 1)
- ENGASE (endo-beta-N-acetylglucosaminidase)
- VAMP3 (vesicle associated membrane protein 3)
- PCCA (propionyl-CoA carboxylase subunit alpha)
- POU2F3 (POU class 2 homeobox 3)
- SCARF1 (scavenger receptor class F member 1)
- RAP1GAP (RAP1 GTPase activating protein)
- USE1 (unconventional SNARE in the ER 1)
- SERPINB1 (serpin family B member 1)
- CLPS (colipase)
- RAPGEF3 (Rap guanine nucleotide exchange factor 3)
- SERPINB8 (serpin family B member 8)
- RAB10 (RAB10, member RAS oncogene family)
- CDC16 (cell division cycle 16)
- C1R (complement C1r)
- RAP1A (RAP1A, member of RAS oncogene family)
- BMP1 (bone morphogenetic protein 1)
- VAMP8 (vesicle associated membrane protein 8)
- C1S (complement C1s)
- STX3 (syntaxin 3)
- ZP2 (zona pellucida glycoprotein 2)
- PLA2G1B (phospholipase A2 group IB)
- MTA1 (metastasis associated 1)
- CPB1 (carboxypeptidase B1)
- DNAJC5 (DnaJ heat shock protein family (Hsp40) member C5)
- NME3 (NME/NM23 nucleoside diphosphate kinase 3)
- ZP3 (zona pellucida glycoprotein 3)
- NME4 (NME/NM23 nucleoside diphosphate kinase 4)
- CD79A (CD79a molecule)
- ACP3 (acid phosphatase 3)
